establishment of apical/basal cell polarity
Sus scrofa, Gene Ontology annotations

The specification and formation of the polarity of a cell along its apical/basal axis.

Identifier: GO:0035089
Parent terms: is a establishment or maintenance of apical/basal cell polarity; is a establishment of monopolar cell polarity
Child terms with annotated genes: establishment of epithelial cell apical/basal polarity (5)
Aspect: biological process
Evidence codes: IEA electronic annotation

Genes annotated directly (1):
- SCRIB (scribble planar cell polarity protein): involved in, IEA

Further genes annotated to more specific terms (5):
RHOA SYNE4 CDC42 MYO9A SH3BP1
